fucose metabolic process (GO:0006004)
Mus musculus, miEAA, GO Annotations indirect mature

microRNAs (27):
- mmu-miR-466m-3p
- mmu-miR-669m-3p
- mmu-miR-329-3p
- mmu-miR-15a-5p
- mmu-miR-124-3p
- mmu-miR-466p-3p
- mmu-miR-34b-5p
- mmu-miR-466i-3p
- mmu-miR-466c-3p
- mmu-miR-665-3p
- mmu-miR-466o-3p
- mmu-miR-466f-3p
- mmu-miR-466d-3p
- mmu-miR-669f-3p
- mmu-miR-297b-3p
- mmu-miR-34a-5p
- mmu-miR-466n-3p
- mmu-miR-466a-3p
- mmu-miR-466e-3p
- mmu-miR-3089-5p
- mmu-miR-1b-5p
- mmu-miR-467g
- mmu-miR-362-3p
- mmu-miR-362-5p
- mmu-miR-34c-5p
- mmu-miR-466b-3p
- mmu-miR-149-5p
